# hereditary spastic paraplegia 50

Organism: Homo sapiens
Source: Alliance of Genome Resources disease annotations
Evidence codes: IAGP association of genotype and phenotype

A hereditary spastic paraplegia that has material basis in mutation in the AP4M1 gene on chromosome 7q22.1.

Associated genes (1):
- AP4M1 (adaptor related protein complex 4 subunit mu 1): implicated, IAGP

Identifier: DOID:0110802
Synonyms: adaptor protein complex 4 deficiency; AP-4-associated hereditary spastic paraplegia; AP-4 deficiency syndrome; autosomal recessive spastic paraplegia 50; SPG50
Parent terms: is a autosomal recessive disease; is a spastic quadriplegic cerebral palsy; is a hereditary spastic paraplegia
